Natural killer T(NKT) cell, Skin
Homo sapiens, CellMarker 2.0

Papers: Persistence of mature dendritic cells, T H 2A, and Tc2 cells characterize clinically resolved atopic dermatitis under IL-4Rα blockade. Science immunology 2021 (PMID 33483337) | Spontaneously Resolved Atopic Dermatitis Shows Melanocyte and Immune Cell Activation Distinct From Healthy Control Skin. Frontiers in immunology 2021 (PMID 33717163) | Predicting anti-PD-1 responders in malignant melanoma from the frequency of S100A9+ monocytes in the blood. Journal for immunotherapy of cancer 2021 (PMID 33963011)
Tissue: Skin
Condition: normal

Marker genes (6):
- CD3D (CD3 delta subunit of T-cell receptor complex): experiment (PMID 33717163)
- CD3E (CD3 epsilon subunit of T-cell receptor complex): experiment (PMID 33963011)
- CRTAM (cytotoxic and regulatory T cell molecule): reported as CD355; experiment (PMID 33483337)
- NCAM1 (neural cell adhesion molecule 1): experiment (PMID 33963011)
- NCR1 (natural cytotoxicity triggering receptor 1): experiment (PMID 33963011)
- NKG7 (natural killer cell granule protein 7): experiment (PMID 33717163)
